Organism: Homo sapiens
Source: miEAA, miRTarBase mature

microRNAs (2):
hsa-miR-18a-3p hsa-miR-615-3p

microRNA set: COG4
